# YAP1 (DNA-binding transcription factor YAP1) (part 2 of 2)

Organism: Saccharomyces cerevisiae
Source: TFLink, small- and large-scale evidence

Targets, continued:
ATM1, MRPL50, ELO2, NOP14, HLR1, VTC3, ORC1, RDS2, ATP18, TSL1, YNG1, NRG2, ARO4, GSH2, TY4A-H, RRP6, RPN4, YRF1-5, SAR1, SHE1, ATP15, SNN1, SLN1, PEP3, IAH1,
YEF3, NAB2, CHS6, PRP4, ARO10, DAD1, CDC33, FUI1, PSY3, YPD1, BNI5, ALG12, HSF1, SPS4, SKI2, RSM27, SPG3, SUI3, PDR12, ALD3, VPS60, SOK1, RPO31, SRB5, CUZ1,
RLF2, STE13, NCR1, ATG41, COX19, RGT1, SEC5, COS2, TY1B-GR3, ADE2, MLH3, SIL1, CUP1-2, KRE29, CTR9, SPO71, RBK1, SLI15, MDG1, EST1, RPS29B, APL2, TY1A-DR2, PUS4, TRM3,
RCK2, SHU1, LYS2, ARG5, MRC1, NUP133, SCJ1, CUR1, OSM1, RAM2, PGC1, HMX1, ECM9, EDS1, RHO5, VAM10, INO4, ICP55, NAT1, ISN1, VMA16, NUP82, MAL32, TLD1, GRX7,
CDC60, ADE5, MRPL38, RRM3, RSR1, MRH4, MGR1, RTN2, AHP1, CSR1, MSL1, HPA3, SRL2, RPS8A, TAF14, ECM25, CHL1, PER1, TUS1, MRX7, FRE2, CIA1, UTR5, RRP14, HUT1,
MID1, TAN1, SRB8, GCN4, HTA1, TY1B-DR5, AMS1, PEX10, VHS3, FAA2, IMD2, ECM11, USE1, CPR2, RAD27, BUD6, MPD1, TY3B-I, NFS1, JEN1, SES1, EXO84, RAD10, YCS4, HIR2,
SSL2, GNP1, YAH1, RER1, DFR1, RPL4A, AIM14, GLN3, OCA5, MOH1, MLC1, MAK16, STT4, PEX14, AIM41, SPR3, GPI19, IMG2, ALD5, RDS1, SLC1, EFM5, TGL1, KGD1, ACS2,
COX4, NTH2, UBC1, NHP6A, SMC6, MRN1, PTC1, HXT7, HCR1, GPI18, GDH3, CWC25, PCL6, EMI1, CAN1, SIT4, GAL11, RPL11B, MRP4, MET5, NRP1, GON7, RTR2, DOA1, RAD14,
AIM29, SRD1, NAM8, MER1, SEC65, VPS29, SHE2, ECM33, ATX1, CBR1, LHS1, TUP1, ERT1, HSP26, NRD1, AMA1, RPS12, POR2, CAF16, CAF40, CRF1, DSF2, COA6, FRE6, EDC3,
RPL15A, PAT1, PAU7, PPT1, RPS24A, HSH49, NOP7, IRC6, SNZ1, DLT1, RPS22A, RPC25, CDC5, LEO1, CHO2, UBC9, UTP8, MET28, VPS51, SPC97, SEC21, CTK1, RRN6, YPT1, MUS81,
DER1, EXG1, SEC14, HPA2, LTE1, KIC1, DED81, COX14, BRO1, PRP19, TY1A-DR4, GUP1, JJJ1, NCL1, TCB1, SYH1, OLA1, CWC27, BUD31, CDC20, SER2, VPS70, IRC22, PSA1, SPT16,
IWR1, AGP2, RIX1, GLN1, GLT1, SIA1, MRPL22, SHS1, FLO9, MCM1, TUF1, PAA1, ISR1, ESP1, PDA1, LSB5, SWD3, TDA1, RPP0, RVS167, THI13, FMP40, DAP1, CTF19, COG7,
RIO2, RTS3, ARC1, EAF5, SNZ2, NUP120, FUN26, CLB6, BCD1, KNS1, TYW1, SLX5, TIR4, MDY2, CKS1, CAC2, FRT2, TDA2, SEC10, RDR1, TY2B-DR1, MYO4, SEC59, HPC2, SYP1,
RRF1, DDI1, RTC2, PCA1, DUG1, TPK2, MET8, SKM1, VAR1, MNN4, VPS25, IST2, SWH1, OPY2, RCY1, PSK1, SPP41, MNT2, NMD4, KAP120, PLP1, MKK1, FMO1, KRE28, CUE3,
RRP9, KIN2, GLY1, MIC12, DLD1, TPM2, MRPL9, GLG1, PRT1, SYO1, PHO13, ENV7, ARP6, RFA3, NUF2, SGM1, GET1, RAD4, FKH1, MRPL33, RGI2, SSK22, RPL17A, POL4, SPL2,
ISC10, MMR1, NAP1, TAF7, ATR1, MHT1, VOA1, COT1, TAT2, IRS4, EKI1, ULI1, ERP6, MPA43, RHO2, ELM1, XBP1, TOS2, ALK1, CSM3, SPI1, GIT1, SUL1, NPL3, TCB2,
YRR1, MOT1, GIS2, LCD1, ESL2, FAR7, CAB1, MDM38, KIN1, AIM2, NIS1, SYF2, ISW2, OSH3, CHS1, YCF1, ATP4, URA10, TAF5, ECM23, PAC2, TRS120, DPP1, RML2, STE4,
TOS6, CWC2, SSB1, SWP1, ISW1, YVH1, PYK2, YIF1, THO1, BRE1, THI73, ROY1, RTR1, SEF1, ATG40, CLN1, MGA2, HCA4, SNF3, SEG2, TOM7, GAL80, RPL13B, TFB2, SPS22,
GCV1, IDS2, COY1, DET1, TY1A-NL2, HSP60, BUD4, NIP7, GNA1, SSP120, PST2, PAU21, DDC1, IRC25, ADO1, MDJ1, FSH1, BLI1, TIR1, IRC15, SPC110, SRB2, TY1A-GR3, CDC9, RPC17,
APC11, MEP2, PET9, PUG1, RMD5, IRC4, GIP1, RHO1, NSE3, SUB2, MAG1, ERG24, PRP9, GSY1, ARX1, COX1, RPN12, EFM2, TDH2, RPL31B, STU1, ARA1, OST5, RRP1, CDC1,
CLB4, PMT2, COS4, PEP12, URA2, VPS16, STE14, CHA1, SPP2, ZRT3, TY1B-BR, SMD1, CDC36, IGD1, CDH1, CBK1, ASA1, YAR1, UME6, TY2A-OR2, NIC96, QDR1, RPS13, YUR1, BSC1,
GDH1, VMR1, RPA14, GRX5, PRP2, PIN2, SDS3, PET54, UTP7, SBE2, PCK1, VBA2, SAP185, COQ5, RTC6, MMS1, ARF1, FUN30, COX17, LSM5, SAW1, HAP4, SMK1, WSC4, ARG1,
HEM13, RPS18A, FZO1, EXO1, UBC4, ASI3, ARE2, MIP6, PKP1, SEC16, ADD37, SPP381, HXT12, YSY6, DIP5, YCK1, RPL26B, VPS21, RRD2, TRP2, INP52, LCL1, SLM1, SNF1, TY2A-DR3,
PGI1, CDC6, BRL1, BNA3, ICT1, SPT20, MET17, SLA1, DCD1, REX2, PEX12, PRE7, REF2, GYP1, BUD16, CHL4, RVB1, NET1, PSR2, DGA1, PSY4, DMC1, FET5, ATG8, WWM1,
ATP19, AAD3, SSQ1, JHD1, ABP1, SLX8, SNA4, CPT1, RUP1, SNO4, LHP1, ATG2, ENT5, IRC21, RAX1, FRE4, PRE9, CYC2, PAD1, ACL4, MND2, NGL1, THI12, FET3, ALG6,
RRP43, SPO16, YKU70, RCN1, TEA1, IRC3, SRP102, REC8, DDI2, AST1, YCH1, GET3, SAM35, ZTA1, LRG1, BUB2, VIK1, SRP21, BI2, IPT1, ASG1, FEX2, RAD24, CSE2, GDA1,
MIC19, PRP42, UFO1, HFM1, APN1, PAM1, TAF4, UTP18, URM1, TYR1, HEH2, SCC2, FRE8, PDC5, GCD2, MAG2, DDR48, COP1, PFF1, NPY1, IFH1, DPB4, COG2, VMA11, ABF1,
AIR2, MTQ1, DIG2, PTM1, ARN2, NCE101, RIM4, RPL16A, ERG9, YJU3, YTA12, GSH1, AVT3, DUT1, SSL1, DUS1, SPE4, MRPL31, SFG1, SRF1, IDH2, SOL1, YUH1, MAK11, UTH1,
ECM12, MRP7, TOM22, SEC26, SAE2, ENP2, RRN9, ATH1, DPB2, FAR3, ENP1, RPS20, HIR1, SLY1, CWH41, CTI6, ARG82, MRPL40, ATG27, CLB2, CUP2, AVT4, SEC12, TMA19, OM45,
MRPL13, ENO1, FAT1, RTT101, TY1A-DR6, ISY1, MIX17, RIB7, SNF4, LDH1, NUP188, RPL6B, LIN1, GCN1, SSK2, MRPL44, TY1B-MR2, NCE103, SED4, PRM4, RPL33A, YSP3, VTS1, HST2, POL2,
SNF8, ALG9, RED1, BUD2, GOR1, STE50, HAA1, ATG7, PLP2, CUP1-1, THI80, SSN8, TRP1, ATG3, STE12, TRE2, SAF1, ZDS2, HAL5, RSA1, TY1B-OR, ATG15, GPX2, RDI1, VPS63,
RRT13, RIB5, MGM1, UBX7, MDM1, MDL2, URA5, JJJ2, ANS1, SUR2, PET112, CYM1, YPT53, RPS26A, HFD1, NDI1, MZM1, TOM20, HEM1, CAF20, HXT10, SYG1, PEP8, HUL5, RLI1,
ATG34, ERB1, SAM2, PIR5, RTT10, PCF11, SEC39, MAD1, SIP4, TMA17, BBP1, VMS1, HAP5, ISF1, QCR10, ENV9, YRB30, KAR5, BNA5, MRX12, SMX2, ERG11, CTM1, RPS30B, ARO1,
MFB1, CHO1, VBA5, BUD9, SAC7, EDE1, CLU1, ERG20, RMI1, EMC6, DDR2, SKT5, RPD3, SUB1, TIP20, MSW1, SKG1, ARO2, OAZ1, HXT2, PDR16, MRPL24, MED8, RIB3, SWA2,
SKO1, SAP4, DUN1, SEC23, DBP3, MPP6, ENA1, TRS65, RMD6, MRX11, IRC24, SMY1, ZIP1, FMP30, ADE12, TIF6, FPR2, CDC3, MSS18, SOP4, PCL1, SKG6, GRX2, ERC1, MNN1,
KIP1, YTM1, VTI1, GID8, DSE2, SEC3, SLD5, CAF120, PUS7, ACE2, BNR1, DPM1, PCL7, UBR1, PDR10, ACO1, RMD9, GEF1, PRD1, MSP1, DIT1, GEA2, ATO3, ATP14, MSC6,
ALT2, PCI8, FLC3, ABM1, SNA2, ARO9, MSH4, TEL2, HIS3, MCH5, UTP15, DPH1, QRI1, SPR6, VPS33, GAT3, SUC2, NRT1, UBP3, TLG2, WTM1, PSF2, TIM54, TY1A-LR3, RAD5,
MTH1, ALD2, ETR1, RPB3, ERR2, GPI1, MUD2, YPT7, MRPS17, PRP31, RFC1, QCR2, RSC6, RTT106, AAT2, SCS22, PHO92, SFT2, GOS1, KEL1, CLN2, RPL28, SSM4, MCT1, DLS1,
KRE6, TOS3, RPB2, PUF2, GUT2, COX5A, YRF1-8, COA3, SPC3, IVY1, HO, DAT1, RIB4, MAP2, CIN2, CIT2, MES1, NUP1, SYF1, SPO24, RTG3, SWF1, RRP42, SEC15, ARO7,
ADE8, MRP8, HRQ1, AAC3, ADK2, MRPL6, ADH5, EMP24, RFU1, SWI6, SSO2, NUP42, GLG2, YRA1, SHM1, HUL4, LCL2, ENO2, RAD2, COS1, YAK1, ELP3, FMS1, CSE1, ADH4,
AGC1, APM1, YAP7, FEX1, EEB1, GFD1, TAF1, UBP2, MRX9, TGL2, CWC23, SCS7, CNS1, DIC1, YMC2, SIW14, VPH2, PIB2, SPP1, ENT3, MKT1, SEN34, MPH1, IME1, CRH1,
BET3, FRK1, OSH6, ALG13, YSW1, VPS24, EFM1, ESC2, PEX2, STR3, NHA1, ALR2, CDC40, SEA4, BNA7, ADR1, ALR1, FAS1, OPY1, PIN4, MPD2, TOM70, SHE4, YKU80, FDH1,
JLP1, NSL1, UBC11, AAP1, KIP2, SOM1, IKS1, BRF1, MTR3, TGL5, SEC20, FMP32, LSP1, PLC1, DSD1, LOT5, TIM50, MUM3, KAE1, POL3, PIC2, RAD50, OPI10, YEL1, RPS23A,
REV7, SDA1, CAR1, SKG3, NDT80, VMA1, AI4, REX3, YPQ1, GPM3, YIP5, SOV1, ALG1, RIA1, TY1B-ML2, ESBP6, APL4, AIM23, LEU3, REC104, RGA1, MSS116, PRP24, SYC1, PRK1,
MPC1, ADH7, TUB1, UIP3, RPL1A, TCA17, NAT4, GAL4, YSR3, MET7, YAP6, GCR2, PTH1, MSN2, APA2, SHC1, TAH11, CRM1, RPL42B, MAK10, MED6, UNG1, RSC4, LEU4, PRE8,
AIM18, COX18, SOF1, USA1, MIF2, TY2A-OR1, YPT6, YCG1, MRP51, SPT8, GND2, FYV5, API2, KRE33, IZH2, YPK9, EGD2, MCM16, PFA3, MSC7, RRS1, YDJ1, STE6, IRA2, HXT13,
TFA2, HUR1, SCO1, SAD1, ARG81, YPK1, LDB16, GTF1, TIF35, NSR1, TAF3, REH1, ISC1, BCS1, MET4, CCT4, PUS5, NFI1, DIM1, SAG1, APE3, TUL1, CTF4, PML39, CUL3,
DEG1, TAT1, VTC2, SUI1, TY1B-NL1, KAR1, GPI16, POM34, BUR6, ELP6, GVP36, VPS52, DLD2, RKM5, XRN1, LIP1, ITR2, SBA1, ASN1, COX12, PUP1, FAA1, GIP2, SAP155, SPT3,
FDH2, RIB2, QNS1, MRI1, SEN15, RPL2B, MRPL17, POP6, VTC1, DPS1, LGE1, JHD2, HXT4, HAP1, CCC1, THR4, UAF30, ADE13, HXT14, IMP3, SYN8, LRS4, TY1B-H, HBT1, CWC15,
EMC5, CKA2, MSL5, PMP2, SPO21, RPL27A, APC5, JSN1, MRPS9, OXA1, SEC2, ATE1, WTM2, NOC4, PHS1, CRP1, RPL43B, ESA1, IST1, ARR1, ARI1, TFC3, MED2, AVT6, CCT5,
OKP1, HEM3, GLO3, ELF1, NSP1, UTR2, FCP1, HNT3, TCB3, RET1, AIM3, TY1A-GR2, FPS1, COS10, ECM1, IKI3, EST3, SVS1, HUA2, RUD3, NUG1, CPA2, GBP2, SOH1, CYC7,
GPH1, ELA1, JIP5, RPL2A, HOL1, MNS1, BAS1, MRPL19, ATG22, PAU9, GPX1, VPS72, MFM1, AAD4, CCT2, BI4, ECM3, QCR6, GCG1, NSE5, NAM9, ROG3, ARP5, TDH1, MNR2,
ARO80, SMD2, GRR1, TPN1, PGU1, STL1, COQ1, GAT1, RPL19A, PST1, NIT1, CDC28, ECM22, CAT8, PRM1, TY4B-H, ITR1, SAS4, COG3, GRE2, PKC1, CYS4, SDS23, TRI1, RLP24,
TAZ1, XRS2, TOP1, EAF1, PRP45, IMD4, OLE1, VPS30, HTB2, FPR3, BCH1, PTP2, GSP2, SMA1, TY1A-DR3, RIM2, YME1, MRPL10, SCH9, TRR1, FRE3, ELO3, PDR1, PET309, ULP2,
IKI1, MNN5, SHP1, DRS1, ATG38, LSB3, CAD1, APE1, GCN20, YPT31, SBH1, ELC1, PAU22, NMA1, SAH1, MET2, NOP15, UFD1, CEF1, EMC4, PAU18, PMR1, PDS1, QCR7, LSM3,
CLG1, RPS0B, OMA1, YPP1, MDM31, PTC4, COX11, ELP2, MDM12, SND2, BRR1, PXR1, ZPS1, SCL1, COQ2, OPI3, GLO1, RRT12, HRD1, ORM1, YAP1801, HDA2, AIM34, ELO1, CDC31,
TIR3, COX8, CQD2, RRP3, NMA2, SNF2, YBP1, BMH2, FUS1, REB1, MTC5, VEL1, INP54, DOG2, GRH1, EMC2, TY4B-P, DOM34, TIF1, GGA2, HTB1, QDR3, WHI4, TRP3, BBC1,
RAD30, RPP2A, EPS1, RAM1, TY1B-PR3, AIM44, MSA2, MSG5, GYP6, MHP1, TOP2, TOM40, MAP1, ADI1, MRS2, DAD2, MTL1, SVF1, STE18, TAL1, PET18, PSY2, SIP5, YPC1, MMP1,
FAA4, RPS17A, STI1, SHH4, ERG26, ATG11, YPS7, NPP1, NTR2, NIP1, CIC1, EUC1, SRP101, OPI1, EFT1, SPO12, CSG2, DXO1, ACB1, MEP1, RPL3, PCL2, AUS1, TFS1, MSE1,
SKN7, RRP7, TY1A-BL, RPL42A, YRF1-6, PEP7, SEC61, CIR1, RPG1, GCD10, APC1, SCW11, DED1, VPS71, OLI1, CSN9, INP53, RNR3, RPS11A, MDS3, ERS1, FIG2, RSC1, MNT3, NBP35,
RPL13A, RPL16B, MGR2, YOX1, TES1, YRB1, XDJ1, ADK1, MSO1, TIR2, SIN3, VPS8, FLC1, MF(ALPHA)2, PNG1, RPS14A, NOP56, ASP3-3, SSU72, NPC2, PPN1, KCC4, XYL2, AKR1, TRM732,
PIS1, RPL40B, ASF1, TFB3, ARK1, SLM4, RPL30, DST1, RPS1A, GLO4, MCH2, SWI3, TAF11, ADH6, AIM33, LSM4, MDH3, RPL22A, RPN9, ATG4, STF2, TPC1, URA6, RPS8B, IPP1,
CYC8, OSH2, OAF1, SRY1, MMF1, MPH2, RFA1, RQC1, ESS1, RPB9, PUF3, RPL19B, TDH3, YPS5, BUD26, TY4B-J, DUR1, NSG2, BAP3, PEX21, GUP2, ORT1, SNU56, THP1, MRS6,
HSP104, SLM2, MCM2, AGA2, NOP19, ENA5, RPC11, APP1, DOT5, SPO13, PRY2, SUR1, KEX1, PRS2, SGV1, ATP6, ERV46, COQ3, HXT5, FMP25, PUS6, DPH2, GUD1, SSA4, TFA1,
MPT5, PLB2, PNP1, RKR1, DUS4, SCY1, NVJ1, ECM14, GLR1, RPS3, PAU10, SDS24, HRT3, BSC6, TY3A-G, VPS73, RPS23B, YFH1, POP2, MTO1, TY1A-ER1, PUF4, IRC5, GCD11, RPL18B,
APE4, SSP1, RQC2, SKP2, YNK1, SRP40, PEX1, TAF2, STU2, PIL1, MNN9, BXI1, YRF1-1, BRN1, RTT102, FPK1, FOL2, BDS1, SLH1, MNE1, RPL26A, RSM19, ERG12, PRM10, OCA2,
PTC7, TDA10, SPT6, GAL83, SXM1, UIP4, AIP1, MCP1, HEM4, MST28, KAP95, LDB19, PEX22, HUA1, GCD6, RSB1, CTK2, DYS1, HYR1, MIA40, TY1A-DR5, PRS1, MID2, KAP104, ALT1,
PEP4, BSC5, PAC10, VMA10, MSS4, PGA2, RNR4, MRPL15, FLO8, SHE9, DUS3, MCM6, TIM9, IPL1, ERG3, PRP46, MPS2, CAT5, SHU2, MAE1, LOT6, FET4, RPS15, SMY2, PMD1,
SIP2, RRP12, AME1, RDL2, RPL21A, TAD1, SEC72, NTC20, EDC2, ROM2, SMP1, CIN5, TY1A-LR4, PAP2, SER33, GAD1, LTP1, PRP16, SWT21, ECL1, RCF1, POC4, PMT1, TY1A-PR1, SPO77,
PAU2, TY1B-GR1, LSC1, FRE7, RAX2, ART5, GRS1, EAF3, VPS68, IME4, TOM71, RPN2, SNO2, SPC42, MNT4, ERG2, RPL8B, SSE2, LSG1, GAS5, LSB6, NPP2, PRM15, HSP42, PSO2,
ORC6, VHC1, PAC1, ERG1, ERG6, COQ8, VBA4, RAP1, RPT1, EXG2, STB3, FMP23, MOT2, AVT1, VPS1, RSM23, VMA2, FUN19, PDR18, FYV4, GYP8, TY1B-DR6, SEC13, DIN7, MAL12,
TY2B-F, VPS20, RKM2, PCH2, MAD3, KTR1, DIA4, TBF1, TRP5, GPA2, RAD52, SWC5, NTE1, BTN2, RPS14B, KAP123, PIG1, MSB4, RAD51, MNP1, IES6, GPR1, RIM20, CAT2, VPS15,
SWD2, POL30, IMA4, LYS4, RPL24B, MMM1, HTL1, TUB2, PAM18, LAM1, MSC3, DCI1, RPL1B, SHQ1, GAL2, EMG1, CDC123, BUD14, NAT2, CBP3, CHS5, REV1, RHO4, NGL3, HAT1,
PRI1, EFM3, TPO4, TY2B-OR1, BSP1, ICE2, GPB2, TMA22, POA1, FAF1, GLE1, LAM4, IPK1, MCM10, FMC1, RAD59, CSC1, MDM10, YNG2, SPC34, SMC3, DIA2, RPP2B, PPX1, INP1,
RNQ1, DNF2, SPO73, POP4, OAR1, NAM2, TY1A-ML1, SIR4, SEC22, INH1, AGP3, TDA5, AHC2, ABF2, PMC1, ARA2, SFH5, FAB1, POL31, PWP1, SNA3, BUD7, RFA2, ERV41, SHE10,
CCM1, SNU66, MPS3, NUT1, TRM5, AVT7, PRM3, TFC7, YMR1, ERO1, POP7, NSE4, NBP2, SPC19, LSM8, HST1, URH1, SLX4, CHC1, CCT6, NOP58, RPT2, PEX18, PRY3, CRN1,
FOL3, TMA64, PHO91, AIM6, STS1, PGM2, IZH4, PEX8, SRB7, SAT4, ANB1, RAS2, CDC25, KRR1, PET123, ECM8, OST3, COX13, NEJ1, MIG3, CLB1, RAD18, MMS4, CSM1, CDC42,
BNA2, LYS5, TUM1, SGT2, MIT1, ARP2, DFG16, PRO1, MGR3, PRS5, OST2, ATG10, SSN2, ACO2, MRX6, SWT1, PRM7, ATF1, LPX1, TAF13, FKS1, TEN1, PAU3, PEX13, MUK1,
ADY4, AIM20, SPS18, RGP1, AKR2, MDR1, GCN2, AMD1, ESC8, MND1, PFS2, NUS1, UBR2, IMH1, GCV2, VPS38, TMN2, ASP1, YMD8, MDL1, RPL12B, FLO1, RRT5, ATP20, DSE3,
SEC17, PAU20, RRP17, ECM32, RRD1, YPS1, CTR1, PTC2, THI2, WSS1, MEP3, RGT2, ILM1, CRS5, THI3, ADP1, UBX5, CTR2, CSL4, LST7, PDC2, CAJ1, POB3, SQS1, SMI1,
NUP145, RPS19A, FAP7, REG2, YET1, GPI2, TMT1, ERG7, TAP42, PBN1, GZF3, NPL4, RCO1, FPR4, RFS1, YJR084W, MNL2, ADY3, PPE1, IGO2, BCY1, YPI1, NCA2, AUR1, MSA1,
SIZ1, CDC48, BUD21, FMT1, PXA1, THP3, PRP3, ARC18, SBP1, MEX67, VID22, SPS2, RIB1, EIS1, LEU9, PAH1, TIM11, APM3, CDC53, MTW1, TRK1, MCX1, PAN5, HOC1, CCW22,
COX7, ASC1, KRE2, BDH2, IDI1, KNH1, ECM21, TY1B-DR1, QCR9, PDR15, ALK2, PMA1, IMA2, DAP2, APA1, SIP1, MRP1, MRL1, CSI2, BCK1, RIM1, YIP3, VHR1, SLF1, RRT8,
KTR4, RRN10, TOM1, GAC1, OAC1, PRM2, BZZ1, FUS3, GIS1, CMP2, RAD34, DCP1, IXR1, KAR3, RPS27B, FOL1, RIM101, SPF1, YOR1, FAR10, PEX34, REA1, COG4, YEA4, PTR3,
HSP30, VPS34, ACT1, CCL1, SVP26, HIS7, HIS2, TY1A-JR2, SPS100, GLO2, TEP1, RPL40A, EUG1, MVB12, RSC9, BOL1, VPS61, TUB3, PDC6, ITT1, RPL8A, NAN1, URA1, CPR6, SWM1,
TY1B-NL2, SEC31, SBE22, EGT2, GMC1, VMA7, YCT1, SAK1, MMS22, PET100, ACS1, SFL1, MMT2, GPA1, SDH6, RPN1, UBA1, SNG1, CIN8, STP4, HAL1, RTC3, SMF1, TY2B-GR2, MAL31,
DUG2, KIN82, CPR5, TY1B-BL, TY2B-C, YIH1, MLP1, VHS2, BIK1, TIS11, YSC83, ISD11, YPQ2, RCN2, PDR8, SUP35, BNA1, RPO41, MEC1, VAC8, ETT1, NQM1, OPT2, UTP9, RAI1,
BEM4, BMS1, AGX1, YHC1, SAS2, TIM12, CMK1, UBP13, THG1, YND1, RMD1, ALF1, SLD7, FRA1, RDL1, RSA3, RPL35A, MKC7, ITC1, THI72, PPH21, SPC105, TMA23, SRL3, NDJ1,
COX15, UBA3, FCY1, VMA22, PRR1, PUT4, HXK1, URC2, VAM6, RRG8, BET1, ERV2, ATG21, YHM2, SDO1, LAM5, PKH1, PPZ1, MET10, CLD1, VTH1, MRPL16, FHL1, IMP4, MRPL7,
RRP5, DAS1, LSB1, ALG3, AIM7, DSL1, RSC58, NOP6, MCR1, ASI1, SLM5, SHG1, GTR1, RPT3, POX1, ATG17, GYP7, RSM18, HOS3, GNT1, YSH1, SEC9, PER33, SLG1, GPT2,
HRR25, PCL8, HSP82, HAP2, PGK1, SPO20, SWE1, HHO1, PGS1, BIG1, FMP16, GAL1, DAK1, LAA1, PEF1, ILV6, AIM39, DUG3, PRP40, PRM8, TOS8, GRC3, RIM9, SUM1, TY1B-LR2,
SFA1, POR1, ART10, WRS1, LSM2, NOB1, MAK32, SEN2, PAU1, SSA3, ELP4, ROD1, COQ9, BUD32, ARP8, ATP10, CAP1, STH1, GAL10, SAM37, NKP2, SPG4, MTC3, NAT3, END3,
FKH2, FMN1, CTH1, TCO89, VHS1, DMA1, IMP2, DAL82, HSP31, STO1, HMRA1, SEG1, IMA1, MFA2, IRC19, PHO84, APN2, ARO3, ERV1, CPR1, CKA1, RRG7, GPP1, RPL27B, URK1,
PAU8, SDH2, DSS4, ERG10, MRPL28, PHO87, RAD55, HSP150, YPT32, ATP8, MOT3, ZPR1, RSM10, VPS65, PAN6, ARF3, MDM30, STP3, DOA4, TY1A-PR3, PSF3, UBX3, CYC1, CLF1, ADD66,
MUD1, LOC1, AI5_ALPHA, RTT105, ALG2, RPL6A, CCP1, TFB1, HMT1, RPS22B, TEX1, CCW14, NDD1, TY1B-LR3, CIK1, RPC19, ASK10, ADY2, TIM22, RPM2, SLS1, ASG7, LAM6, PIN3, MYO1,
CPA1, RAD23, MTG2, RPH1, EBP2, SIR1, GLN4, FRD1, RTT109, GIC2, PET117, MDM34, DSF1, KES1, TMA16, THI74, GSM1, HAT2, TOS1, IRC23, SPR28, SLI1, PEX27, BUD17, AGE1,
WBP1, CDC27, BUD27, ALP1, SPC29, INP51, SWS2, SFB3, FYV12, RDS3, YSC84, PEP5, SDH1, PRP43, GPB1, IDP1, RPN6, RCF2, INO1, MFG1, ARL3, CMK2, RPN7, TY1B-ER1, RNH203,
DEF1, TSA2, CMC1, CUS1, TTI1, SMC5, TIP1, DBP9, SRV2, URN1, MIC60, FYV10, PAN1, MBA1, EMW1, SET5, UPS2, EAF7, HRD3, FOX2, GSC2, CAK1, GAA1, PEX11, FHN1,
ERF2, RPE1, CMC4, MXR2
